Phenotype: decreased anxiety-related response
Species: Mus musculus
Database: Mouse Genome Informatics, Mammalian Phenotype annotations of single-gene genotypes
Description: when compared to controls, subjects exhibit fewer responses thought to be indicative of anxiety in behavioral tests
Identifier: MP:0001364
Synonyms: decreased anxiety; reduced anxiety; reduced anxiety in dark-light crossing task; reduced anxiety in elevated plus maze test; reduced anxiety in elevated zero maze test
Parent terms: is a abnormal anxiety-related response
Child terms with annotated genes: decreased thigmotaxis (268)

Genes whose perturbation gives this phenotype (264):
- Mchr1: Mchr1<tm1Lex>/Mchr1<tm1Lex> PMID:15988472
- Chrnb2: Chrnb2<tm1.1Cont>/Chrnb2<tm1.1Cont> PMID:20603624; Chrnb2<tm1.1Cont>/Chrnb2<+> PMID:20603624
- Cacna1b: Cacna1b<tm1Ttan>/Cacna1b<tm1Ttan> PMID:11350923; Cacna1b<tm1b(KOMP)Wtsi>/Cacna1b<tm1b(KOMP)Wtsi>
- Zfp804a: Zfp804a<em1(IMPC)Tcp>/Zfp804a<em1(IMPC)Tcp>
- Chl1: Chl1<tm1Mtg>/Chl1<tm1Mtg> PMID:12391163
- Plat: Plat<tm1Mlg>/Plat<tm1Mlg> PMID:12524546
- Kcnj11: Kcnj11<tm1Sse>/Kcnj11<tm1Sse> PMID:16530794
- Htr1b: Htr1b<tm1Rhn>/Htr1b<tm1Rhn> PMID:10996411
- Prkcg: Prkcg<tm1Stl>/Prkcg<tm1Stl> PMID:10979601
- Adcyap1: Adcyap1<tm1Aba>/Adcyap1<tm1Aba> PMID:11687615
- Fos (Fos proto-oncogene, AP-1 transcription factor subunit): Fos<tm1Pa>/Fos<tm1Pa> PMID:1423615
- Drd2: Drd2<tm1Yyw>/Drd2<tm1Yyw> PMID:11069937
- Ehmt1: Ehmt1<tm1Yshk>/Ehmt1<+> PMID:19896504
- Elmod1: Elmod1<tm1b(EUCOMM)Hmgu>/Elmod1<tm1b(EUCOMM)Hmgu>
- Vldlr: Vldlr<em1(IMPC)Mbp>/Vldlr<em1(IMPC)Mbp>
- Ccdc28a: Ccdc28a<tm3b(EUCOMM)Wtsi>/Ccdc28a<tm3b(EUCOMM)Wtsi>
- Fgd5: Fgd5<em1(IMPC)Mbp>/Fgd5<+>
- Snap91: Snap91<tm1.1Tmar>/Snap91<tm1.1Tmar> PMID:26412491
- Ccr8: Ccr8<em1(IMPC)Mbp>/Ccr8<em1(IMPC)Mbp>
- Tafa1: Tafa1<tm1(KOMP)Vlcg>/Tafa1<tm1(KOMP)Vlcg> PMID:31689372
- Mecp2: Mecp2<tm1Pplt>/Y PMID:16467389; Mecp2<tm1Bird>/Y PMID:18321864; Mecp2<tm1.1Jae>/Y PMID:22119903; 6 more
- Auts2: Auts2<tm1Mhos>/Auts2<+> PMID:26717414
- Trak2: Trak2<em1(IMPC)Mbp>/Trak2<em1(IMPC)Mbp>
- Ensa: Ensa<em1(IMPC)J>/Ensa<em1(IMPC)J>
- Sgsm3: Sgsm3<em1(IMPC)Bay>/Sgsm3<em1(IMPC)Bay>
- Hprt1: Hprt1<tm5(Camk2a-BACE1)Geno>/Y PMID:25100603; Hprt1<tm5(Camk2a-BACE1)Geno>/Hprt1<tm5(Camk2a-BACE1)Geno> PMID:25100603
- Disc1: Disc1<tm1Kozo>/Disc1<tm1Kozo> PMID:21903668
- Tgds: Tgds<em1(IMPC)Mbp>/Tgds<+>
- Milr1: Milr1<tm1b(EUCOMM)Hmgu>/Milr1<tm1b(EUCOMM)Hmgu>
- Fbn2: Fbn2<em1(IMPC)Rbrc>/Fbn2<em1(IMPC)Rbrc>
- Septin5: Septin5<tm1Wtr>/Septin5<tm1Wtr> PMID:19240081
- Cdh11: Cdh11<em1(IMPC)Mbp>/Cdh11<em1(IMPC)Mbp>
- Hoga1: Hoga1<em1(IMPC)Bay>/Hoga1<em1(IMPC)Bay>
- St3gal5: St3gal5<tm1Rlp>/St3gal5<tm1Rlp> PMID:21333627
- Mettl23: Mettl23<em1(IMPC)Hmgu>/Mettl23<em1(IMPC)Hmgu>
- Zfp521: Zfp521<tm1Nohk>/Zfp521<tm1Nohk> PMID:24676388
- Nptn: Nptn<tm1b(EUCOMM)Hmgu>/Nptn<tm1b(EUCOMM)Hmgu>
- Cnih1: Cnih1<Gt(OST237199)Lex>/Cnih1<Gt(OST237199)Lex> PMID:20562862
- Zbtb5: Zbtb5<tm2b(EUCOMM)Hmgu>/Zbtb5<tm2b(EUCOMM)Hmgu>
- Bcas1: Bcas1<tm1Himo>/Bcas1<tm1Himo> PMID:28230289
- Spock3: Spock3<Tg(lacZ)78-8Tyama>/Spock3<Tg(lacZ)78-8Tyama> PMID:25138526
- Atp2b1: Atp2b1<Tg(Thy1-CHMP2B*)1Rene>/Atp2b1<+> PMID:27329763; Atp2b1<Tg(Thy1-CHMP2B*)1Rene>/Atp2b1<Tg(Thy1-CHMP2B*)1Rene> PMID:27329763
- Pde4b: Pde4b<enu1H>/Pde4b<enu1H> PMID:26272049
- Dsg1c: Dsg1c<em1(IMPC)Mbp>/Dsg1c<em1(IMPC)Mbp>
- Mapt: Mapt<tm1(MAPT)Vln>/Mapt<tm1(MAPT)Vln> PMID:17341679
- Myo6: Myo6<em1(IMPC)Tcp>/Myo6<em1(IMPC)Tcp>
- Mapk8ip2: Mapk8ip2<tm1.1Gol>/Mapk8ip2<tm1.1Gol> PMID:21048139
- Mbtr2: Mbtr2/?
- Kcne1: Kcne1<tm1b(EUCOMM)Hmgu>/Kcne1<tm1b(EUCOMM)Hmgu>
- Acat1 (acetyl-Coenzyme A acetyltransferase 1): Acat1<em1(IMPC)J>/Acat1<em1(IMPC)J>
- Epha3: Epha3<em1(IMPC)Mbp>/Epha3<em1(IMPC)Mbp>
- Smim20 (small integral membrane protein 20): Smim20<em1(IMPC)J>/Smim20<em1(IMPC)J> PMID:38733120
- Gpr88 (G-protein coupled receptor 88): Gpr88<tm1.2Ics>/Gpr88<tm1.2Ics> PMID:26188600
- Grin2a: Grin2a<tm1Rsp>/Grin2a<tm1Rsp> PMID:23201971; Grin2a<tm1.1Nhk>/Grin2a<tm1.1Nhk> PMID:23201971; Grin2a<tm1.1Jpleo>/Grin2a<tm1.1Jpleo> PMID:27317637
- Garem2: Garem2<tm1.2Hkon>/Garem2<tm1.2Hkon> PMID:31718706
- Crhr1 (corticotropin releasing hormone receptor 1): Crhr1<tm1Klee>/Crhr1<tm1Klee> PMID:10448190; Crhr1<tm1Wrst>/Crhr1<tm1Wrst> PMID:9620773; Crhr1<tm1Wrst>/Crhr1<+> PMID:9620773
- Vrk3: Vrk3<Gt(YTA189)Byg>/Vrk3<Gt(YTA189)Byg> PMID:28899869
- Grik3: Grik3<em1(IMPC)Mbp>/Grik3<em1(IMPC)Mbp>
- Adcyap1r1 (adenylate cyclase activating polypeptide 1 receptor 1): Adcyap1r1<tm1.1Gsc>/Adcyap1r1<tm1.1Gsc> PMID:11483244
- Scn2a: Scn2a<em1Gsp>/Scn2a<+> PMID:34156984
- Adamts7: Adamts7<tm1a(KOMP)Wtsi>/Adamts7<tm1a(KOMP)Wtsi> PMID:25712208
- Tac1: Tac1<tm1Pig>/Tac1<tm1Pig> PMID:12427862
- Tdo2: Tdo2<tm1Tnak>/Tdo2<tm1Tnak> PMID:19323847
- Myt1l: Myt1l<em1Mwer>/Myt1l<+> PMID:35538503
- Arhgef10: Arhgef10<tm1.1Ssfg>/Arhgef10<tm1.1Ssfg> PMID:29456827
- Akr1c14: Akr1c14<tm1.1Penn>/Akr1c14<tm1.1Penn> PMID:34400844
- Gnao1: Gnao1<tm1b(EUCOMM)Hmgu>/Gnao1<+>
- Clcn6: Clcn6<tm1Tjj>/Clcn6<tm1Tjj> PMID:16950870
- Tmsb4x: Tmsb4x<em1(IMPC)Mbp>/Tmsb4x<em1(IMPC)Mbp>
- Hrh3: Hrh3<tm1Twl>/Hrh3<tm1Twl> PMID:15078574
- Gabrd: Gabrd<tm1Geh>/Gabrd<tm1Geh> PMID:10536021
- Csf2rb: Csf2rb<tm2b(EUCOMM)Hmgu>/Csf2rb<+>
- Zbtb20: Zbtb20<Tg(PDGFB-APPSwInd)20Lms>/0 PMID:18931664
- Nhlrc1: Nhlrc1<tm1(KOMP)Vlcg>/Nhlrc1<tm1(KOMP)Vlcg> PMID:21882344
- Slc22a3: Slc22a3<em1(IMPC)Mbp>/Slc22a3<em1(IMPC)Mbp>
- B3gnt2 (UDP-GlcNAc:betaGal beta-1,3-N-acetylglucosaminyltransferase 2): B3gnt2<tm1Dgen>/B3gnt2<tm1Dgen>
- Tent4a: Tent4a<tm1b(EUCOMM)Hmgu>/Tent4a<tm1b(EUCOMM)Hmgu>
- Kcnf1: Kcnf1<em1(IMPC)H>/Kcnf1<em1(IMPC)H>
- Robo1: Robo1<em1(IMPC)Mbp>/Robo1<+>
- Dgkh: Dgkh<tm1Skne>/Dgkh<tm1Skne> PMID:27167678
- Dock4: Dock4<em1(IMPC)Hmgu>/Dock4<em1(IMPC)Hmgu>
- Ncoa2: Ncoa2<em1(IMPC)Mbp>/Ncoa2<+>
- Chst10 (carbohydrate sulfotransferase 10): Chst10<em1(IMPC)Hmgu>/Chst10<em1(IMPC)Hmgu>
- Grin2b: Grin2b<tm1.1Nhk>/Grin2b<tm1.1Nhk> PMID:23201971; Grin2b<tm1Rsp>/Grin2b<+> PMID:23201971
- Crebbp: Crebbp<tm2Pkb>/Crebbp<tm2Pkb> PMID:26730956
- Arhgap11a: Arhgap11a<em2(ARHGAP11B)Wbh>/Arhgap11a<+> PMID:33938018
- Aspa: Aspa<tm1a(EUCOMM)Wtsi>/Aspa<tm1a(EUCOMM)Wtsi> PMID:21625469
- Napb (N-ethylmaleimide sensitive fusion protein attachment protein beta): Napb<tm1b(EUCOMM)Hmgu>/Napb<+>
- Gtf2ird1: Gtf2ird1<tm1Lro>/Gtf2ird1<tm1Lro> PMID:17680805
- Jakmip2: Jakmip2<em1(IMPC)J>/Jakmip2<em1(IMPC)J>
- Wdup: Wdup/?
- Gpr158 (G protein-coupled receptor 158): Gpr158<tm1(KOMP)Vlcg>/Gpr158<tm1(KOMP)Vlcg> PMID:29419376
- Sox14: Sox14<em1(IMPC)Ccpcz>/Sox14<em1(IMPC)Ccpcz>
- Lilrb4b: Lilrb4b<em1(IMPC)J>/Lilrb4b<em1(IMPC)J>
- Fubp1: Fubp1<em1(IMPC)Mbp>/Fubp1<+>
- Sbf1: Sbf1<em1(IMPC)Mbp>/Sbf1<em1(IMPC)Mbp>
- Mbtr3: Mbtr3/?
- Gnb1: Gnb1<em1(IMPC)Bay>/Gnb1<+>
- Vamp2: Vamp2<tm1Sud>/Vamp2<+> PMID:26412491
- Rbfox3: Rbfox3<tm1a(EUCOMM)Hmgu>/Rbfox3<tm1a(EUCOMM)Hmgu> PMID:26619789
- Gnpat: Gnpat<tm1Just>/Gnpat<tm1Just> PMID:31412538
- Mbt1: Mbt1/?
- Fzd1: Fzd1<em1(IMPC)Mbp>/Fzd1<em1(IMPC)Mbp>
- Lmo1: Lmo1<tm1b(KOMP)Mbp>/Lmo1<tm1b(KOMP)Mbp>
- Tmem240: Tmem240<em1(IMPC)Ccpcz>/Tmem240<em1(IMPC)Ccpcz>
- Brinp1: Brinp1<tm1Imts>/Brinp1<tm1Imts> PMID:24528488
- Zdhhc9: Zdhhc9<tm1Lex>/Y PMID:29944857
- Tcf4: Tcf4<em1Bdph>/? PMID:29222403
- Zfp281: Zfp281<em1(IMPC)Mbp>/Zfp281<+>
- Tlr3 (toll-like receptor 3): Tlr3<tm1Flv>/Tlr3<tm1Flv> PMID:20713712
- Dtnbp1: Dtnbp1<sdy>/Dtnbp1<sdy> PMID:25677649
- Camk2a: Camk2a<tm1Sva>/Camk2a<tm1Sva> PMID:1378648; Camk2a<tm1Sva>/Camk2a<+> PMID:18803808
- B3galt2: B3galt2<tm1Dgen>/B3galt2<tm1Dgen>
- Mto1: Mto1<Gt(G019A03)Wrst>/Mto1<Gt(G019A03)Wrst> PMID:25506927
- Tm47: Tm47/?
- Ncf1: Ncf1<em1(IMPC)Mbp>/Ncf1<em1(IMPC)Mbp>
- Strbp: Strbp<em1(IMPC)Hmgu>/Strbp<em1(IMPC)Hmgu>
- Tanc2: Tanc2<em1(IMPC)Hmgu>/Tanc2<em1(IMPC)Hmgu>
- Nlrp6: Nlrp6<tm1Opaz>/Nlrp6<tm1Opaz> PMID:20923861
- Lemd3: Lemd3<em1(IMPC)Bay>/Lemd3<+>
- Crem: Crem<tm1Saco>/Crem<tm1Saco> PMID:10570204
- Mbt3: Mbt3/?
- Tacr1: Tacr1<tm1Rhn>/Tacr1<tm1Rhn> PMID:11172050
- Pcdh20 (protocadherin 20): Pcdh20<em1(IMPC)H>/Pcdh20<em1(IMPC)H>
- Jakmip1: Jakmip1<tm1(KOMP)Vlcg>/Jakmip1<tm1(KOMP)Vlcg> PMID:26627310
- Lrrc4b: Lrrc4b<tm1Lex>/Lrrc4b<tm1Lex> PMID:31166939; Lrrc4b<tm1Lex>/Lrrc4b<+> PMID:31166939
- Cckbr: Cckbr<tm1Tom>/Cckbr<tm1Tom> PMID:15325774; Cckbr<tm1Tom>/Cckbr<tm1Tom> PMID:15013032
- Nlgn3: Nlgn3<em1(IMPC)Rbrc>/Nlgn3<em1(IMPC)Rbrc>
- Kalrn (kalirin, RhoGEF kinase): Kalrn<tm1.1Npl>/Kalrn<tm1.1Npl> PMID:19020030; Kalrn<tm2.1Npl>/Kalrn<tm2.1Npl> PMID:23116210
- Hpdl: Hpdl<em1(IMPC)Mbp>/Hpdl<+>
- Syncrip: Syncrip<tm1b(EUCOMM)Hmgu>/Syncrip<+>
- Psap: Psap<tm3.1Ggb>/Psap<tm3.1Ggb> PMID:20015957
- Mettl5: Mettl5<em1(IMPC)Hmgu>/Mettl5<em1(IMPC)Hmgu>
- Npy2r: Npy2r<tm1.1Hhz>/Npy2r<tm1.1Hhz> PMID:12742262
- Lrit3: Lrit3<em1(IMPC)Mbp>/Lrit3<em1(IMPC)Mbp>
- Fosb: Fosb<tm1.1Yun>/Fosb<tm1.1Yun> PMID:21679928; Fosb<tm1.1Yun>/Fosb<+> PMID:21679928
- Stx1a: Stx1a<tm1Migar>/Stx1a<+> PMID:24136198
- Phf8: Phf8<tm1.1Hoch>/Y PMID:28485378
- Cep85l: Cep85l<em1(IMPC)Mbp>/Cep85l<em1(IMPC)Mbp>
- Npas3 (neuronal PAS domain protein 3): Npas3<tm1Ewb>/Npas3<tm1Ewb> PMID:16190882
- Lmtk3: Lmtk3<tm1Tya>/Lmtk3<tm1Tya> PMID:24760852
- Cystm1: Cystm1<tm1b(EUCOMM)Hmgu>/Cystm1<tm1b(EUCOMM)Hmgu>
- Lrrtm1: Lrrtm1<em1(IMPC)Mbp>/Lrrtm1<em1(IMPC)Mbp>
- Tube1 (tubulin, epsilon 1): Tube1<em1(IMPC)Hmgu>/Tube1<+>
- Csgalnact1: Csgalnact1<tm1Lex>/Csgalnact1<tm1Lex>
- Scg5: Scg5<em1(IMPC)Mbp>/Scg5<em1(IMPC)Mbp>
- Arih1: Arih1<em1(IMPC)Tcp>/Arih1<+>
- Rxfp3: Rxfp3<tm1Dgen>/Rxfp3<tm1Dgen> PMID:25257104
- Arx: Arx<tm1.1Jno>/Y PMID:19587282
- Tnc: Tnc<tm1Msch>/Tnc<tm1Msch> PMID:16553788
- Drd3: Drd3<tm1Dac>/Drd3<tm1Dac> PMID:9402626; Drd3<tm1Dac>/Drd3<+> PMID:9402626; Drd3<tm1Dac>/Drd3<tm1Dac> PMID:10884517
- Il1r1: Il1r1<tm1Imx>/Il1r1<tm1Imx> PMID:19429130
- Cpne5: Cpne5<tm1Mfan>/Cpne5<tm1Mfan> PMID:28168849
- Trhr2: Trhr2<tm1Gemc>/Trhr2<tm1Gemc> PMID:19078951
- Nol4: Nol4<em1(IMPC)J>/Nol4<em1(IMPC)J>
- Dlg4: Dlg4<tm2.1Grnt>/Dlg4<tm2.1Grnt> PMID:20952458
- Pdyn: Pdyn<tm1Ute>/Pdyn<tm1Ute> PMID:12843270
- C3: C3<tm1Crr>/C3<tm1Crr> PMID:26400934
- Exph5 (exophilin 5): Exph5<tm1b(EUCOMM)Wtsi>/Exph5<tm1b(EUCOMM)Wtsi>
- Ap3s2: Ap3s2<tm1b(EUCOMM)Hmgu>/Ap3s2<tm1b(EUCOMM)Hmgu>
- Ptp4a3: Ptp4a3<em1(IMPC)Mbp>/Ptp4a3<em1(IMPC)Mbp>
- Ophn1 (oligophrenin 1): Ophn1<tm1Bill>/Y PMID:17728457
- Gpr83: Gpr83<tm1.2Lex>/Gpr83<tm1.2Lex> PMID:23088626
- Nucb1: Nucb1<em1(IMPC)Mbp>/Nucb1<em1(IMPC)Mbp>
- Synpo: Synpo<tm1Mndl>/Synpo<tm1Mndl> PMID:12928494
- Leprotl1: Leprotl1<tm1b(EUCOMM)Hmgu>/Leprotl1<tm1b(EUCOMM)Hmgu>
- M6pr: M6pr<em1(IMPC)Mbp>/M6pr<em1(IMPC)Mbp>
- Gria1: Gria1<tm1Rsp>/Gria1<tm1Rsp> PMID:15344919
- Zdhhc7 (zinc finger, DHHC domain containing 7): Zdhhc7<tm1.1Wqz>/Zdhhc7<tm1.1Wqz> PMID:31183559
- Cbr3: Cbr3<em1(IMPC)Ics>/Cbr3<em1(IMPC)Ics>
- Cldn12: Cldn12<tm1.1(KOMP)Vlcg>/Cldn12<tm1.1(KOMP)Vlcg> PMID:31511021
- Ano2 (anoctamin 2): Ano2<em1(IMPC)Ccpcz>/Ano2<em1(IMPC)Ccpcz>
- Apba2: Apba2<tm1Tsuz>/Apba2<tm1Tsuz> PMID:19420255
- Htr2a: Htr2a<tm1Grch>/Htr2a<tm1Grch> PMID:16873667; Htr2a<tm1Grch>/Htr2a<tm2Grch> PMID:16873667
- Cdkl5 (cyclin dependent kinase like 5): Cdkl5<tm1.1Joez>/Y PMID:23236174
- Npc1: Npc1<tm1Tacf>/Npc1<tm1Tacf> PMID:28167839; Npc1<tm1Tacf>/Npc1<tm2Tacf> PMID:28167839
- Mmp24 (matrix metallopeptidase 24): Mmp24<tm1Ski>/Mmp24<tm1Ski> PMID:14741353
- Trpc4: Trpc4<tm1.1Clph>/Trpc4<tm1.1Clph> PMID:24599464
- Kcnj6: Kcnj6<em1(IMPC)H>/Kcnj6<em1(IMPC)H>
- Gpr52: Gpr52<tm1Kohi>/Gpr52<tm1Kohi> PMID:24587241
- Defb1: Defb1<em1(IMPC)Mbp>/Defb1<em1(IMPC)Mbp>
- Strn4: Strn4<tm1b(EUCOMM)Hmgu>/Strn4<+>
- Rln3: Rln3<tm1Mast>/Rln3<tm1Mast> PMID:21887138
- Shank3: Shank3<tm1.2Bux>/Shank3<tm1.2Bux> PMID:24652766; Shank3<tm1.2Bux>/Shank3<+> PMID:24652766; Shank3<tm2Cmpl>/Shank3<+> PMID:27492494; 1 more
- Grm7: Grm7<em1(IMPC)H>/Grm7<em1(IMPC)H>
- Elfn1: Elfn1<tm1(KOMP)Vlcg>/Elfn1<tm1(KOMP)Vlcg> PMID:24312227
- Dnajc12: Dnajc12<em1(IMPC)Bay>/Dnajc12<+>
- Mbt2: Mbt2/?
- Fam3d: Fam3d<tm1Lex>/Fam3d<tm1Lex>
- Trpv1: Trpv1<tm1Jul>/Trpv1<tm1Jul> PMID:17251423
- Trpc5: Trpc5<tm1.1Clph>/Trpc5<tm1.1Clph> PMID:19450521; Trpc5<tm1.1Clph>/Y PMID:19450521
- Slc4a10: Slc4a10<tm1.1Cahb>/Slc4a10<tm1.1Cahb> PMID:18165320
- Rag1 (recombination activating 1): Rag1<tm1Mom>/Rag1<tm1Mom> PMID:31675497
- Adprm (ADP-ribose/CDP-alcohol diphosphatase, manganese dependent): Adprm<tm1b(EUCOMM)Hmgu>/Adprm<tm1b(EUCOMM)Hmgu>
- Akap5 (A kinase anchor protein 5): Akap5<tm1.1Jsco>/Akap5<tm1.1Jsco> PMID:18711127
- Gpr101: Gpr101<tm1b(KOMP)Mbp>/Y
- Bmp4: Bmp4<tm1b(EUCOMM)Hmgu>/Bmp4<+>
- Jak3: Jak3<em1(IMPC)Mbp>/Jak3<+>
- Gt(ROSA)26Sor (gene trap ROSA 26, Philippe Soriano): Gt(ROSA)26Sor<tm8(RNAi:Crhr1)Rkuhn>/Gt(ROSA)26Sor<+> PMID:18518923
- Hcar1: Hcar1<em1(IMPC)Ccpcz>/Hcar1<em1(IMPC)Ccpcz>
- Ptpra: Ptpra<tm1Cjp>/Ptpra<tm1Cjp> PMID:12932834
- Ap4e1: Ap4e1<tm1b(KOMP)Wtsi>/Ap4e1<tm1b(KOMP)Wtsi>
- Slc25a18: Slc25a18<em1(IMPC)Mbp>/Slc25a18<em1(IMPC)Mbp>
- Pdzd8 (PDZ domain containing 8): Pdzd8<tm1b(EUCOMM)Wtsi>/Pdzd8<tm1b(EUCOMM)Wtsi> PMID:35227461
- Kdm3a: Kdm3a<em1(IMPC)Mbp>/Kdm3a<em1(IMPC)Mbp>
- Adgrl3: Adgrl3<Gt(S17-5H1)Sor>/Adgrl3<Gt(S17-5H1)Sor> PMID:22575564
- Csnk2a2: Csnk2a2<em1(IMPC)Mbp>/Csnk2a2<em1(IMPC)Mbp>
- Crebrf: Crebrf<Gt(YHD319)Byg>/Crebrf<Gt(YHD319)Byg> PMID:23071095
- Pdss2: Pdss2<tm1b(EUCOMM)Hmgu>/Pdss2<+>
- tmgc58: tmgc58/tmgc58 PMID:17629744
- Syngap1: Syngap1<tm1Rlh>/Syngap1<+> PMID:19145222
- Stx6: Stx6<em1(IMPC)H>/Stx6<em1(IMPC)H>
- Il9r (interleukin 9 receptor): Il9r<em1(IMPC)Mbp>/Il9r<em1(IMPC)Mbp>
- C1ql3 (C1q-like 3): C1ql3<tm1.2Sud>/C1ql3<tm1.2Sud> PMID:27478018; C1ql3<tm1.2Sud>/C1ql3<+> PMID:27478018
- Tsc1 (TSC complex subunit 1): Tsc1<tm1Hin>/Tsc1<+> PMID:23250422
- S100a1: S100a1<Gt(OST28275)Lex>/S100a1<Gt(OST28275)Lex> PMID:17045663
- Ywhaz: Ywhaz<Gt(OST432062)Lex>/Ywhaz<Gt(OST432062)Lex> PMID:22124272
- Gnb4: Gnb4<em1(IMPC)H>/Gnb4<em1(IMPC)H>
- Lpar5: Lpar5<tm1Zcv>/Lpar5<tm1Zcv> PMID:23039190
- Kdm5c: Kdm5c<tm1.2Yshi>/Y PMID:26804915
- Dlgap4: Dlgap4<Gt(XH723)Byg>/Dlgap4<Gt(XH723)Byg> PMID:30664629
- Chst14: Chst14<tm1Lex>/Chst14<tm1Lex>
- Wasf1: Wasf1<tm1Jsco>/Wasf1<tm1Jsco> PMID:12578964
- Kcnc1: Kcnc1<em4(IMPC)H>/Kcnc1<em4(IMPC)H>
- Git1: Git1<tm1.2Rtp>/Git1<tm1.2Rtp> PMID:19383529
- Dusp1 (dual specificity phosphatase 1): Dusp1<tm1Brv>/Dusp1<tm1Brv> PMID:20953200
- Chrna7: Chrna7<tm1Bay>/Chrna7<tm1Bay> PMID:10454356
- Svbp (small vasohibin binding protein): Svbp<em1Mjom>/Svbp<em1Mjom> PMID:31363758
- Ddr1: Ddr1<tm1Lex>/Ddr1<tm1Lex>
- Nwd2: Nwd2<em1(IMPC)Ccpcz>/Nwd2<em1(IMPC)Ccpcz>
- Slc25a44 (solute carrier family 25, member 44): Slc25a44<em1(IMPC)J>/Slc25a44<em1(IMPC)J>
- Kcnt1: Kcnt1<em1(IMPC)Mbp>/Kcnt1<em1(IMPC)Mbp>
- Itpr3: Itpr3<tf>/Itpr3<tf> PMID:17559418
- Tmem60: Tmem60<em1(IMPC)Ccpcz>/Tmem60<em1(IMPC)Ccpcz>
- Cnot7: Cnot7<em1(IMPC)Rbrc>/Cnot7<em1(IMPC)Rbrc>
- Thoc2 (THO complex 2): Thoc2<em1Gecz>/Y PMID:38331934
- Rnf10: Rnf10<tm1b(KOMP)Wtsi>/Rnf10<tm1b(KOMP)Wtsi>
- Adcy8: Adcy8<tm1Ljm>/Adcy8<tm1Ljm> PMID:10864938
- Avpr1a: Avpr1a<tm1Sbhu>/Avpr1a<tm1Sbhu> PMID:14647484
- Atp1a3: Atp1a3<Myk>/Atp1a3<+> PMID:22025725; Atp1a3<tm1b(EUCOMM)Hmgu>/Atp1a3<+>; Atp1a3<tm1Ute>/Atp1a3<+> PMID:25523819
- Camk4: Camk4<tm1Tsmi>/Camk4<tm1Tsmi> PMID:20209163
- Faah: Faah<tm1.1Flee>/Faah<tm1.1Flee> PMID:25731744; Faah<tm1.1Flee>/Faah<+> PMID:25731744
- Zfhx2: Zfhx2<em1(IMPC)Rbrc>/Zfhx2<em1(IMPC)Rbrc>
- Cttnbp2nl: Cttnbp2nl<em1(IMPC)J>/Cttnbp2nl<em1(IMPC)J>
- Tomt: Tomt<em1(IMPC)Tcp>/Tomt<em1(IMPC)Tcp>
- Pitx3: Pitx3<eyl>/Pitx3<eyl> PMID:20033184
- Pcsk1n: Pcsk1n<tm1Jep>/Pcsk1n<tm1Jep> PMID:20367757
- Bace1: Bace1<tm1Psa>/Bace1<tm1Psa> PMID:15987683; Bace1<tm2Psa>/Bace1<tm2Psa> PMID:15987683; Bace1<tm1Pcw>/Bace1<tm1Pcw> PMID:16354928
- Glo1: Glo1<tm1a(KOMP)Mbp>/Glo1<tm1a(KOMP)Mbp> PMID:28623132
- Prkcz: Prkcz<tm1.1Msg>/Prkcz<tm1.1Msg> PMID:23283171
- Myg1 (melanocyte proliferating gene 1): Myg1<tm1Mphi>/Myg1<tm1Mphi> PMID:19818808
- Tuba1a: Tuba1a<Jna>/Tuba1a<+> PMID:17218254; Tuba1a<Rgsc1736>/Tuba1a<+> PMID:22101068
- Lsamp: Lsamp<tm1Jinn>/Lsamp<tm1Jinn> PMID:20888367
- Ndst3: Ndst3<tm1.1Grob>/Ndst3<tm1.1Grob> PMID:18385133
- Tmr10: Tmr10/?
- Trank1: Trank1<em1Xwy>/Trank1<em1Xwy> PMID:36265442
- D130043K22Rik: D130043K22Rik<tm1b(KOMP)Wtsi>/D130043K22Rik<tm1b(KOMP)Wtsi> PMID:27510895
- Zswim6: Zswim6<tm1.2Itl>/Zswim6<tm1.2Itl> PMID:28433741
- Csk: Csk<tm1Sor>/Csk<+> PMID:22348736
- Camk2b: Camk2b<tm1.1Ics>/Camk2b<tm1.1Ics> PMID:25127391; Camk2b<tm1.1Ics>/Camk2b<+> PMID:25127391
- Mmp16: Mmp16<tm1b(EUCOMM)Wtsi>/Mmp16<tm1b(EUCOMM)Wtsi>
- Fmr1: Fmr1<tm1Rbd>/Y PMID:20011099; Fmr1<tm1Usdn>/Y PMID:21220020; Fmr1<tm1Cgr>/Y PMID:19016890
- Nin: Nin<tm1b(EUCOMM)Hmgu>/Nin<tm1b(EUCOMM)Hmgu>
- Comt: Comt<tm1b(EUCOMM)Wtsi>/Comt<tm1b(EUCOMM)Wtsi>

Further genes annotated to more specific terms (188):
Clcn1, Kbtbd7, Actr3b, Nos2, Metap1, Prkag2, Nsun5, Ecpas, Atp6v1b2, Vps13c, Tspan13, Ube3a, Chst8, Mmaa, Mplkip, Trmt44, Syn3, Nrsn1, Tbr1, Fscn1, Vrk1, Nsf, Sbspon, Pcdh18, Lamtor4,
Ikzf4, Pudp, Slc10a4, Sart1, Zfp512, Panx1, Postn, Fyco1, Wdr64, Pogz, Tpgs2, Tiprl, Tbc1d30, Fgf10, Acadsb, Ndufv3, Acox1, Tppp, Ofcc1, Try10, Csmd3, Wscd2, Cep95, Prpf6, Nod2,
Mtg1, Nr1d1, Myo3a, Fbxo25, Lrfn5, Bpifa2, Zc3h7a, Scamp5, Abhd17b, Zfp60, Srp72, Syt7, Pcif1, Ngfr, Asf1a, Cxxc4, Otogl, Rer1, Krtcap2, Rgp1, Rap2b, Cers5, Prep, Anks1, Grp,
Sdha, Fbxo28, Trim47, Tnrc6b, Lcn2, Antkmt, Prss8, Neil2, Epb41l1, Nars2, Arap3, Dagla, Strn3, Snx6, Iqsec3, Ncald, Elfn2, Plin4, Cnr1, Tmod2, Psmc6, Tmem151b, Cops7a, Nup54, Cttn,
Keg1, Irx1, Stxbp5l, Dalrd3, Bbs4, Rab11fip3, D5Ertd579e, Stx16, Rasgef1b, Fndc9, Ssu72, Smg9, Dcaf10, Rhobtb1, Zhx3, Rab6b, Smarcc2, Nisch, Rfx7, Fgf12, Lpar6, Nedd4, Rnf148, Pxdn, Slc35h1,
Zpld1, Kcnj3, Dsc3, Shisa4, Msx1, Rsad2, Nav2, Cnp, Zbtb43, Ajap1, Kcnd3, Prr15l, Cdip1, Fam168a, Gsg1l, Kif3b, Lrrc15, Fcho1, Dnajb3, Rnf20, Dapl1, Slc26a10, Ptms, Vti1a, Osbpl8,
Xylt1, Myh1, Dcaf11, Zfp42, Samd11, Ilkap, Macrod2, Kif1b, Abca9, Irgm2, Plppr5, Specc1l, Sacm1l, Rab11fip4, Zfp212, Aldoa, Slitrk2, Entrep1, Lgi4, Dgkq, 1700010I14Rik, Tmem184b, Strc, Slc6a6, Sox18,
Hjv, Il1rl2, Tenm4, Akr1c19, Gnb2, Zfyve19, Zbtb32, Lima1, Hirip3, Atp2b3, Sf3b3, Cyb5d2, Negr1
